# regulation of immunoglobulin secretion

Organism: Homo sapiens
Source: miEAA, miRPathDB GO Biological process mature

microRNAs (2):
hsa-miR-146a-5p, hsa-miR-34a-5p
